# Anxiety Disorders

Organism: Homo sapiens
Source: DisGeNET, curated associations
Class: Mental or Behavioral Dysfunction

Associated genes (44):
- SLC6A4 (solute carrier family 6 member 4): score 0.60; CTD; 1 papers
- HTR7 (5-hydroxytryptamine receptor 7): score 0.52; CTD; 1 papers
- NPY1R (neuropeptide Y receptor Y1): score 0.51; CTD; 1 papers
- APP (amyloid beta precursor protein): score 0.40; CTD; 1 papers
- CNR1 (cannabinoid receptor 1): score 0.40; CTD; 2 papers
- CRH (corticotropin releasing hormone): score 0.40; CTD; 11 papers
- CRHR1 (corticotropin releasing hormone receptor 1): score 0.40; CTD; 2 papers
- CRP (C-reactive protein): score 0.40; CTD; 1 papers
- DRD2 (dopamine receptor D2): score 0.40; CTD; 2 papers
- FMR1 (fragile X messenger ribonucleoprotein 1): score 0.40; CTD; 1 papers
- NPY (neuropeptide Y): score 0.40; CTD; 1 papers
- TNF (tumor necrosis factor): score 0.40; CTD; 1 papers
- NPS (neuropeptide S): score 0.40; CTD; 2 papers
- ADORA2A (adenosine A2a receptor): score 0.39; CTD; 4 papers
- SLC6A3 (solute carrier family 6 member 3): score 0.36; CTD; 1 papers
- GLO1 (glyoxalase I): score 0.35; CTD; 1 papers
- CACNA1C (calcium voltage-gated channel subunit alpha1 C): score 0.34; CTD; 1 papers
- MECP2 (methyl-CpG binding protein 2): score 0.34; CTD; 1 papers
- CARTPT (CART prepropeptide): score 0.34; CTD; 1 papers
- DISC1 (DISC1 scaffold protein): score 0.34; CTD; 1 papers
- CRHR2 (corticotropin releasing hormone receptor 2): score 0.33; CTD; 1 papers
- FOS (Fos proto-oncogene, AP-1 transcription factor subunit): score 0.32; CTD; 1 papers
- GABRA2 (gamma-aminobutyric acid type A receptor subunit alpha2): score 0.32; CTD; 1 papers
- SERPINA1 (serpin family A member 1): score 0.32; CTD; 1 papers
- GRM8 (glutamate metabotropic receptor 8): score 0.31; CTD; 1 papers
- MIF (macrophage migration inhibitory factor): score 0.31; CTD; 1 papers
- UCN (urocortin): score 0.31; CTD; 1 papers
- SHANK1 (SH3 and multiple ankyrin repeat domains 1): score 0.31; CTD; 1 papers
- MIR34A (microRNA 34a): score 0.31; CTD; 1 papers
- CHRNA5 (cholinergic receptor nicotinic alpha 5 subunit): score 0.30; CTD; 2 papers
- CHRNB2 (cholinergic receptor nicotinic beta 2 subunit): score 0.30; CTD; 1 papers
- DNMT1 (DNA methyltransferase 1): score 0.30; CTD; 1 papers
- GNB1 (G protein subunit beta 1): score 0.30; CTD; 1 papers
- IFNA2 (interferon alpha 2): score 0.30; CTD; 1 papers
- MAPT (microtubule associated protein tau): score 0.30; CTD; 1 papers
- MDK (midkine): score 0.30; CTD; 1 papers
- OXT (oxytocin/neurophysin I prepropeptide): score 0.30; CTD; 1 papers
- PAM (peptidylglycine alpha-amidating monooxygenase): score 0.30; CTD; 1 papers
- TG (thyroglobulin): score 0.30; CTD; 1 papers
- EOMES (eomesodermin): score 0.30; CTD; 1 papers
- MAGI2 (membrane associated guanylate kinase, WW and PDZ domain containing 2): score 0.30; CTD; 1 papers
- RAI1 (retinoic acid induced 1): score 0.30; CTD; 1 papers
- DIXDC1 (DIX domain containing 1): score 0.30; CTD; 1 papers
- TAFA2 (TAFA chemokine like family member 2): score 0.30; CTD; 1 papers

UMLS: C0003469
